Disease: fallopian tube cancer
Species: Rattus norvegicus
Database: Rat Genome Database disease ontology annotations
Description: A female reproductive organ cancer that is located in fallopian tube.
Identifier: DOID:1964
Synonyms: cancer of fallopian tubes; malignant fallopian tube tumor; malignant neoplasm of uterine tube; malignant tumor of fallopian tube; malignant tumor of fallopian tubes; malignant tumour of fallopian tube
Parent terms: is a female reproductive organ cancer; is a Fallopian Tube Neoplasms
Evidence codes: ISO sequence orthology

Genes annotated directly (3):
- Rad51c (RAD51 paralog C): ISO from ClinVar PMID:25741868
- Mre11 (MRE11 double strand break repair nuclease): ISO from ClinVar PMID:23080121
- Msh6 (mutS homolog 6): ISO from ClinVar PMID:26845104
